# TREBANANIB

Organism: Homo sapiens
Source: DGIdb

Targets (6):
- ANGPT1 (angiopoietin 1): inhibitor; ChEMBL, ClearityFoundationClinicalTrial, TTD
- ANGPT2 (angiopoietin 2): inhibitor; ChEMBL, TTD
- CHRNA7 (cholinergic receptor nicotinic alpha 7 subunit): TTD
- GLUL (glutamate-ammonia ligase): TTD
- MC4R (melanocortin 4 receptor): TTD
- TNFRSF4 (TNF receptor superfamily member 4): TTD
